positive regulation of isotype switching to IgG isotypes
Macaca mulatta, Gene Ontology annotations

Any process that activates or increases the frequency, rate or extent of isotype switching to IgG isotypes.

Identifier: GO:0048304
Synonyms: positive regulation of class switch recombination to IgG isotypes; positive regulation of class switching to IgG isotypes; positive regulation of isotype switch recombination to IgG isotypes; up regulation of isotype switching to IgG isotypes; up-regulation of isotype switching to IgG isotypes; upregulation of isotype switching to IgG isotypes
Parent terms: is a positive regulation of isotype switching; is a regulation of isotype switching to IgG isotypes
Regulates: positively regulates isotype switching to IgG isotypes
Aspect: biological process
Evidence codes: IEA electronic annotation

Genes annotated directly: involved in, IEA (4):
MLH1 MSH2 PAXIP1 PMS2
